PMC5259899-13287 2016 455 MOESM2 ESM.xlsx-Up-regulated-Unnamed 4
Homo sapiens, Enrichr library Rummagene signatures

Study: PMC5259899
Set type: gene sets mined from supplementary tables of open-access papers
Resource: https://rummagene.com/

Labelled up (257):
ABCG1, ABHD12B, ACVR1C, ACVRL1, ADAMTS19, AKAP6, ALDH1A2, ALPK1, AMIGO2, AMN1, ANKRD42, APLF, ARHGAP20, ASB4, ASCL2, ATP6V1E2, B3GALNT2, BAZ1A, BLVRA, BRD7, CA4, CACNA1I, CATSPER4, CCDC170, CD226,
CD8B, CD8B2, CDADC1, CDC14B, CDC14C, CEP112, CFAP161, CHL1, CHRFAM7A, CHRNA2, CHRNA7, CHSY3, CILK1, CKAP4, CKM, CLSTN2, CMKLR1, CNPY1, COLEC10, COTL1, CPA2, CPA4, CPEB2, CSMD3, CTU1,
CYP26B1, CYP39A1, DAP, DCXR, DEFA5, DENND2C, DLL1, DMTN, DNAI3, DNAJC1, DOCK4, DPF3, DPY19L1, DSCAML1, EBF3, ECHDC3, EDARADD, EFHD1, EFNA4, ENTREP3, ERAS, ERC2, FAM13A, FAM163B, FAM169A,
FAM222A, FBLN1, FBXW4, FGF19, FGF4, FGFRL1, FKBP7, FLVCR2, FOXC1, FOXD4, FOXD4L1, FOXD4L3, FOXD4L4, FOXD4L5, FOXD4L6, FZD1, FZD10, GAA, GABRA4, GABRB1, GAL3ST2, GGT1, GGT2P, GGT3P, GGT5,
GGTLC1, GGTLC2, GGTLC3, GLIS1, GLTP, GPC1, GPR149, GPR179, GPR183, GPR82, GRAP, GRAP2, GRAPL, HES1, HES7, HLA-DQA1, HLA-DQA2, HOXB1, HOXC10, HOXD10, HSD17B7, IER5, IFITM2, IFITM3, IL13RA1,
IL1B, IL5RA, IRF2BP2, ITGA5, ITGA9, ITGB8, ITPKB, ITPR1, JUN, KCNH1, KCNH5, KCNJ14, KIRREL3, LANCL1, LDLRAD3, LETM2, LMAN1, LPAR3, LRP4, LRRC3, MAFF, MAK, MAP3K7CL, MATN2, MC1R,
MEST, MGST2, MLEC, MLXIP, MMP2, MNX1, NDP, NOD2, NPC1L1, NPW, NR0B1, NUP210L, PABPC1, PABPC3, PAX2, PBK, PCDH19, PER1, PITPNM1, PKD2L1, PLAGL2, PLCB4, PLEK, PLK2, PTGR3,
PTMS, PXK, RAC2, RARG, RGS22, RHOXF1, S1PR3, SAMD1, SAT1, SCML4, SGCA, SH3RF3, SHISAL2B, SIL1, SLC10A5, SLC16A3, SLC16A7, SLC2A6, SLC35F2, SLC7A6, SLIT2, SMOC2, SNAI1, SNX18, SPHKAP,
SRGAP2, ST3GAL4, STAB2, STK17B, STK31, SULT1C3, SULT1C4, TAMALIN, TBR1, TBX15, TBX6, TENT4A, TENT5C, TGM3, THAP2, TIFA, TLNRD1, TM9SF4, TMED5, TMEM132C, TMEM97, TMEM98, TNFRSF10A, TNFRSF10B, TNFRSF10C,
TNFRSF10D, TRPC3, TRPV4, TSHZ3, TSPEAR, TTC39B, TTL, TTLL13, TWIST2, UAP1, UBAP1L, UGT2B10, UGT2B11, UGT2B15, UGT2B17, UGT2B28, UGT2B4, UGT2B7, VIT, VSIG8, VWA2, VWCE, WDFY3, WNT16, ZDHHC18,
ZMAT3, ZNF670, ZNF704, ZSCAN5A, ZSCAN5B, ZSCAN5C, ZSCAN5DP
